Organism: Homo sapiens
Source: Harmonizome dataset DGIdb Drug Targets 2026
Set type: drug
Association: protein-drug associations by data aggregation and curation
Measurement: association by data aggregation

Genes (11):
ALOX12, RORC, ALOX15, RECQL, APEX1, HPGD, ESR1, ALDH1A1, TP53, NFE2L2, AR

Gene set: CADMIUM DICHLORIDE
Link: https://dgidb.org/results?searchType=drug&searchTerms=CADMIUM DICHLORIDE
